Human immunodeficiency virus type 1 (HXB3 ISOLATE): curated Gene Ontology annotations
Source: UniProt-GOA
Evidence codes: EXP inferred from experiment; IDA direct assay; IPI physical interaction; ISS sequence or structural similarity

clathrin-dependent endocytosis of virus by host cell (biological process, GO:0075512)
- env (Envelope glycoprotein gp160): involved in, ISS

fusion of virus membrane with host plasma membrane (biological process, GO:0019064)
- env: involved in, ISS

protein localization to nucleoplasm (biological process, GO:1990173)
- rev (Protein Rev): involved in, IDA PMID:14644169

viral protein processing (biological process, GO:0019082)
- env: involved in, ISS

virion attachment to host cell (biological process, GO:0019062)
- env: involved in, ISS

host cell plasma membrane (cellular component, GO:0020002)
- env: located in, ISS

RNA binding (molecular function, GO:0003723)
- rev: enables, EXP PMID:18922466; enables, EXP PMID:23972852

protein binding (molecular function, GO:0005515)
- rev: enables, IPI with UniProtKB:P04585 PMID:21156026
